mesenchyme of glans of female genital tubercle
Mus musculus, Alliance of Genome Resources curated wild-type expression

Identifier: EMAPA:36441
Parent terms: part of glans of female genital tubercle
Aspect: anatomical structure

Genes expressed here (10):
- 1110059G02Rik (RIKEN cDNA 1110059G02 gene): (TS23, RNA in situ)
- Bambi (BMP and activin membrane-bound inhibitor): (TS23, RNA in situ)
- Gata3 (GATA binding protein 3): (TS23, RNA in situ)
- Isl1 (ISL1 transcription factor, LIM/homeodomain): (TS23, RNA in situ)
- Myl9 (myosin, light polypeptide 9, regulatory): (TS23, RNA in situ)
- Nfib (nuclear factor I/B): (TS23, RNA in situ)
- Pitx2 (paired-like homeodomain transcription factor 2): (TS23, RNA in situ)
- Prr5l (proline rich 5 like): (TS23, RNA in situ)
- Tcf7 (transcription factor 7, T cell specific): (TS23, RNA in situ)
- Usf1 (upstream transcription factor 1): (TS23, RNA in situ)
